Organism: Danio rerio
Source: Gene Ontology annotations
Aspect: biological process
Evidence codes: IBA biological aspect of ancestor; IEA electronic annotation; IMP mutant phenotype; ISS sequence or structural similarity

Genes annotated directly (5):
- star (steroidogenic acute regulatory protein): involved in, ISS; IBA
- npc2.1: involved in, IEA; IBA
- nus1 (NUS1 dehydrodolichyl diphosphate synthase subunit): acts upstream of or within, IMP PMID:33731878
- stard4 (StAR related lipid transfer domain containing 4): involved in, IEA
- relch (RAB11 binding and LisH domain, coiled-coil and HEAT repeat containing): involved in, IEA; ISS; IBA

Further genes annotated to more specific terms (2):
- ldlra (low density lipoprotein receptor a)
- stab2 (stabilin 2)

GO term: intracellular cholesterol transport
The directed movement of cholesterol, cholest-5-en-3-beta-ol, within cells.
Identifier: GO:0032367
Parent terms: is a cholesterol transport; is a intracellular sterol transport
Child terms with annotated genes: receptor-mediated endocytosis involved in cholesterol transport (2)
